Organism: Caenorhabditis elegans
Source: WormEnrichr library Coexpression Predicted GO Biological Process 2018
Set type: genes predicted for the term from their co-expression with genes already linked to it

Genes (200):
aat-3, afd-1, ajm-1, alg-1, alg-2, apa-2, apb-1, apl-1, aqp-2, asd-2, ast-1, atf-2, atg-2, atgp-1, B0198.3, C17H11.6, cam-1, cbp-1, cdc-25.2, cdh-3, cdh-4, ced-11, ceh-20, ceh-27, ceh-32,
ceh-34, ceh-36, ceh-48, ceh-6, cfz-2, chd-3, che-2, cht-1, clec-78, cls-3, cnt-2, coh-1, col-121, col-76, crb-1, cst-1, cwn-1, cwn-2, daf-1, daf-19, daf-3, ddr-1, dep-1, dgn-1, dlg-1,
dma-1, dpy-17, dpy-22, dpy-27, dsh-1, dys-1, ebax-1, efn-2, efn-4, egl-27, egl-30, egl-46, elks-1, elt-1, elt-6, epc-1, epg-7, ergi-1, eya-1, F14B4.1, F47G4.4, fmi-1, frm-2, ftt-2, gap-2,
gei-4, gex-2, git-1, gldi-4, grdn-1, ham-2, hbl-1, hlb-1, hlh-14, hmg-1.2, hmp-1, hmr-1, hsp-3, hst-3.2, ina-1, jac-1, jmjd-3.1, kal-1, kin-32, klc-2, kpc-1, lam-1, lam-2, ldb-1, let-19,
let-413, let-418, let-526, lgl-1, lin-17, lin-59, lin-66, lit-1, lrch-1, lrk-1, lrp-2, mab-20, madd-2, magi-1, marc-4, mbk-2, mec-8, mel-11, mig-10, mig-13, mig-15, mig-2, mls-2, mps-2, myrf-2,
nab-1, nhr-25, nsy-1, nsy-4, pat-3, pbrm-1, pdi-2, pha-4, pkn-1, plx-2, pmk-3, pop-1, pros-1, ptp-3, ptrn-1, R03E9.2, R09E10.5, rabr-1, rgl-1, rhgf-2, rho-1, rpm-1, sax-3, sdn-1, set-16,
sfrp-1, shn-1, slo-1, sma-1, sma-9, smp-1, snf-1, snx-27, sor-1, sox-2, spat-3, spc-1, src-1, sup-12, sup-26, sup-37, syd-2, syg-1, syg-2, tbx-2, ten-1, tln-1, tlp-1, toca-1, tol-1,
tsp-21, ttx-1, twf-2, unc-112, unc-115, unc-129, unc-130, unc-3, unc-33, unc-44, unc-5, unc-6, unc-70, unc-73, unc-83, unc-84, vab-1, vab-23, vab-3, vav-1, W03F9.4, Y67D8C.9, zag-1, zfp-1, zoo-1

Set: neuron migration (GO:0001764)
